endopiriform nucleus
Mus musculus, Alliance of Genome Resources curated wild-type expression

Identifier: EMAPA:35311
Parent terms: is a brain nucleus; part of olfactory cortex
Aspect: anatomical structure

Genes expressed here (26):
- Abca8a (ATP-binding cassette, sub-family A member 8a): (TS28, RNA in situ) PMID:21862448
- Adam11 (a disintegrin and metallopeptidase domain 11): (TS28, RNA in situ) PMID:12088751
- Bsg (basigin): (TS28, RNA in situ) PMID:9572580
- Cbln2 (cerebellin 2 precursor protein): (TS28, RNA in situ) PMID:16930405
- Cdh10 (cadherin 10): (TS28, RNA in situ) PMID:21862448
- Cux1 (cut-like homeobox 1): (TS28, RNA in situ) PMID:15452856
- Cux2 (cut-like homeobox 2): (TS28, RNA in situ) PMID:15452856
- Cygb (cytoglobin): (TS28, RNA in situ) PMID:16899760
- Dmrt2 (doublesex and mab-3 related transcription factor 2): (TS28, RNA in situ) PMID:41630050
- Elmo1 (engulfment and cell motility 1): (TS28, RNA in situ) PMID:31521773
- Elmo2 (engulfment and cell motility 2): (TS28, RNA in situ) PMID:31521773
- Elmo3 (engulfment and cell motility 3): (TS28, RNA in situ) PMID:31521773
- Epha5 (Eph receptor A5): (TS28, RNA in situ) PMID:9221918; (TS28, RNA in situ) PMID:19326470; 2 more
- Foxo6 (forkhead box O6): (TS28, RNA in situ) PMID:12857750
- Gpr26 (G protein-coupled receptor 26): (TS28, RNA in situ) PMID:17363172
- Herc2 (HECT and RLD domain containing E3 ubiquitin protein ligase 2): (TS28, knock-in reporter) PMID:27528230
- Lsamp (limbic system-associated membrane protein): (TS28, knock-in reporter) PMID:24633737
- Nos1 (nitric oxide synthase 1, neuronal): (TS27, immunohistochemistry) PMID:22262671
- Ogfrl1 (opioid growth factor receptor-like 1): (TS28, RNA in situ) PMID:21862448
- Pls3 (plastin 3 (T-isoform)): (TS28, RNA in situ) PMID:21862448
- Prss12 (serine protease 12 neurotrypsin (motopsin)): (TS28, RNA in situ) PMID:10095086
- Rcan2 (regulator of calcineurin 2): (TS28, immunohistochemistry) PMID:21862448
- Slc17a5 (solute carrier family 17 (anion/sugar transporter), member 5): (TS28, immunohistochemistry) PMID:16023578
- Slc8a1 (solute carrier family 8 (sodium/calcium exchanger), member 1): (TS28, RNA in situ) PMID:21862448
- Sorcs3 (sortilin-related VPS10 domain containing receptor 3): (TS28, RNA in situ) PMID:24715575
- Tbr1 (T-box brain transcription factor 1): (TS28, RNA in situ) PMID:7619531
